# nephronophthisis 18

Organism: Homo sapiens
Source: Alliance of Genome Resources disease annotations
Evidence codes: IAGP association of genotype and phenotype

A nephronophthisis that has material basis in homozygous or compound heterozygous mutation in the CEP83 gene on chromosome 12q22.

Associated genes (1):
- CEP83 (centrosomal protein 83): implicated, IAGP

Identifier: DOID:0111125
Synonyms: CEP83-RELATED CONDITION; NPHP18
Parent terms: is a nephronophthisis
